Gene set: Kinesins
Species: Homo sapiens
Database: Harmonizome dataset Reactome Pathways 2014
Link: http://www.reactome.org/PathwayBrowser/#/R-HSA-983189
Set type: pathway

Genes (27):
- CENPE (centromere protein E)
- KIF11 (kinesin family member 11)
- KIF15 (kinesin family member 15)
- KIF18A (kinesin family member 18A)
- KIF20A (kinesin family member 20A)
- KIF22 (kinesin family member 22)
- KIF23 (kinesin family member 23)
- KIF26A (kinesin family member 26A)
- KIF2A (kinesin family member 2A)
- KIF2B (kinesin family member 2B)
- KIF2C (kinesin family member 2C)
- KIF3A (kinesin family member 3A)
- KIF3B (kinesin family member 3B)
- KIF3C (kinesin family member 3C)
- KIF4A (kinesin family member 4A)
- KIF4B (kinesin family member 4B)
- KIF5A (kinesin family member 5A)
- KIF5B (kinesin family member 5B)
- KIF5C (kinesin family member 5C)
- KIF9 (kinesin family member 9)
- KIFAP3 (kinesin associated protein 3)
- KIFC1 (kinesin family member C1)
- KLC1 (kinesin light chain 1)
- KLC2 (kinesin light chain 2)
- KLC3 (kinesin light chain 3)
- KLC4 (kinesin light chain 4)
- RACGAP1 (Rac GTPase activating protein 1)
